Structure: OL sheath cell
Species: Caenorhabditis elegans
Database: WormBase anatomy annotations
Description: outer labial sheath cell.
Identifier: WBbt:0008413
Parent terms: is a neuronal sheath cell
Child terms with annotated genes: OLQshVR (299); OLQshVL (299); OLQshDR (299); OLQshDL (824); OLLshR (300); OLLshL (454)
Further genes annotated only to more specific terms: 712

Genes expressed here: enriched, WBPaper00061340 (298):
aat-3, acl-11, aff-1, aqp-2, aqp-6, atn-1, B0198.3, B0228.1, B0353.1, B0395.3, bah-1, bam-2, bed-3, blmp-1, C01G10.15, C01G10.4, C02F12.8, C05B5.4, C05D9.4, C06E7.4, C07A9.13, C07A9.5, C07G1.15, C09F12.2, C11H1.7,
C13G3.1, C14A4.13, C14H10.2, C17G1.5, C24H10.3, C29E4.15, C29F7.3, C32B5.18, C32B5.6, C33D9.13, C33D9.6, C34C12.6, C46H3.2, C47F8.1, C48B4.13, C54D10.10, cal-5, cdh-1, cdh-3, ced-6, ceh-30, ceh-31, ceh-43, ceh-8, cepr-104.2,
chdp-1, chtl-1, clc-2, clc-5, clc-7, clc-8, clec-266, clp-10, coh-1, col-150, col-98, cpg-20, cpn-1, crb-1, cutl-16, cutl-20, cutl-21, cutl-23, cutl-24, cutl-28, cutl-29, cutl-3, cutl-9, cyk-1, cyp-33A1,
cyp-43A1, D1046.16, dap-1, ddo-3, dep-1, dhs-27, dis-3, dlg-1, dpy-10, dre-1, egl-1, egl-18, egl-26, egl-38, elt-6, ethe-1, exc-7, F07C6.4, F13A2.10, F13E9.11, F15B9.11, F21A3.3, F21D5.9, F21G4.1, F23F1.4,
F32D1.3, F34H10.3, F35D2.3, F36A2.10, F48C5.2, F48G7.4, F49C5.12, F49F1.7, F52C9.5, F53A10.2, F53A2.1, F56C11.5, F56C4.1, F57F5.3, F58H1.5, F59B2.8, F59E11.7, F59F5.7, fah-1, fbxb-101, fbxb-2, fbxb-56, fbxb-7, fbxc-40, fbxo-11.2,
fhod-1, fkb-7, fkh-6, flp-15, gadr-5, gcy-22, gfi-2, glam-5, gln-6, gly-6, gpx-3, gpx-5, gtnt-51, hbl-1, hhat-2, hil-7, hlh-16, hmbx-1, hmr-1, hot-6, hrg-1, hst-3.1, idpp-15, ifbp-1, igcm-1,
igcm-3, inx-12, inx-13, inx-5, K02E10.6, K08E5.5, K12G11.6, kel-8, kup-1, kvs-2, lat-1, let-413, lgl-1, lim-7, lin-26, lin-33, lin-42, lir-1, lit-1, lpr-3, lpr-6, lron-11, M01H9.5, mab-20, mab-31,
magi-1, magu-2, magu-3, mdss-1, mec-8, meg-4, memo-1, mes-1, mex-3, mls-2, msa-1, mua-3, myrf-1, nape-2, ncx-3, ndg-4, nhr-11, nhr-154, nhr-221, nhr-23, nhr-25, nhr-35, nlg-1, nrf-6, nrfl-1,
nssp-35, nsy-4, ntl-2.2, pac-1, par-1, par-3, pdi-2, peb-1, phlp-2, prkl-1, pros-1, ptr-15, ptr-22, ptr-9, R03H10.2, R05D3.9, R05G6.10, R07D5.2, R09A8.5, R11G1.2, R11G1.7, R12C12.5, ral-1, ras-1, rig-4,
sax-3, scly-1, set-15, set-20, shn-1, skat-1, skpo-3, skr-21, slt-1, sox-2, spi-1, spig-17, spp-24, spr-1, srlf-31, srx-76, sssh-1, sym-2, T01D3.3, T02E1.8, T02G5.14, T03D8.6, T04F8.9, T04G9.4, T07A5.1,
T09B9.1, T10B10.8, T19A6.1, T23B3.2, T23F11.4, ten-1, tol-1, tth-1, txbp-3, ugt-50, ugt-59, uig-1, unc-129, unc-39, vab-1, vab-3, vav-1, ver-3, W03G11.4, W04A8.4, W08A12.3, wrk-1, Y105C5A.1268, Y105E8A.1, Y110A2AL.4,
Y11D7A.3, Y22D7AL.6, Y37A1A.4, Y38H6A.5, Y40A1A.3, Y41D4A.3, Y43F4A.1, Y50D7A.10, Y50E8A.1, Y51A2A.16, Y51A2D.21, Y52B11A.12, Y52B11A.20, Y65A5A.1, Y71A12B.15, ZC443.4, ZC449.5, zig-10, zig-8, ZK512.1, ZK856.7, zmp-5, ztf-29
